congenital myasthenic syndrome 3A
Rattus norvegicus, Alliance of Genome Resources disease annotations

A congenital myasthenic syndrome characterized by autosomal dominant inheritance of postsynaptic neuromuscular junction defects resulting in prolonged synaptic currents and early-onset progressive muscle weakness that has material basis in heterozygous mutation in the CHRND gene on chromosome 2q37.

Identifier: DOID:0110666
Synonyms: CMS3A; congenital myasthenic syndrome 3A, slow-channel
Parent terms: is a autosomal dominant disease; is a congenital myasthenic syndrome
Evidence codes: IEA electronic annotation

Associated genes (1):
- Chrnd (cholinergic receptor nicotinic delta subunit): implicated via orthology, IEA based on CHRND (Hsa), Chrnd (Mmu)
